# Cebpa (CCAAT/enhancer binding protein alpha) (part 3 of 9)

Organism: Mus musculus
Source: UniBind robust binding sites
Method: ChIP-seq peaks with a well-placed motif match, within 1000 bases of a transcription start site; from most of the collection's experiments

Genes with a site, most supported first, continued:
Dppa2, Gm37063, Bach1, ENSMUSG00000116582, Morc3, Snora64, Unkl, Adgrf1, Mrpl14, Tmem63b, Vapa, Myl12a, Mettl4-ps1, Map4k3, ENSMUSG00000054957, Cox7a2l, Pigf, Cript, Ston1, Fzd8, Cables1, Mir1901, ENSMUSG00000097440, Ndufa2, Ik,
Hdac3, Rell2, ENSMUSG00000086600, Prrc1, Ppargc1b, Ptpn2, Elac1, Gm26014, Mir5112, ENSMUSG00000082848, Kdm2a, Zdhhc24, Rab1b, Fads2, 1110059E24Rik, Fas, ENSMUSG00000114796, Chuk, Gm50440, Rbm17, Gm13441, Dcaf17, Mettl8, Ift70b, Ypel4,
ENSMUSG00000082369, Slc28a2, Fam227b, Dtd1, Cst3, Tgm2, Gm24411, Gm14302, Gm20458, Ptpn1, Slc17a9, Gm43674, Gm22043, Flad1, ENSMUSG00000105659, Wdr77, Atp5pb, Gm42890, Elovl6, Gm35986, Cisd2, Lrrc40, Gm43362, Rps18-ps2, Pnrc1,
Elp1, Abitram, Kdm4c, Ccdc163, Mmachc, Snora44, Id3, Aldh4a1, Klhdc7a, Mir2139, ENSMUSG00000086960, Per3, Thap3, Hgf, Dpysl5, Tmem214, Jakmip1, Chek2, Hscb, Glt1d1, Crcp, 4933404O12Rik, Ap1s1, Zfp68, Gm42815,
Sun1, ENSMUSG00000106692, Bet1, Cped1, Zfp800, Dennd11, Serbp1, Gm15612, ENSMUSG00000097693, 1810044D09Rik, Snora7a, Tuba8, Clec4n, Pex5, Gm44013, Six5, Zfp574, ENSMUSG00000108518, Cyp2b10, Garre1, Gm7238, Iqgap1, Ddias, Prcp, Dnhd1,
Bmal1, Lcmt1, Gm21984, Trappc5, Gm45231, Erich1, ENSMUSG00000074461, Gm29243, Nat2, Cyld, Gm45504, Nae1, Pard3, Ankrd49, Spa17, Gm16096, Bcl9l, Tex12, 2310030G06Rik, Layn, Snapc5, Cd109, Prickle3, Dynlt3, Arhgef9,
Jpx, Apex2, Gm20954, Bag2, Gm8357, Gm37121, Ddx18, Chit1, Csrp1, Adss2, Sccpdh, Mir1981, Enpp3, Ric8b, Gm24119, ENSMUSG00000112796, ENSMUSG00000065889, Gm12150, ENSMUSG00000082380, ENSMUSG00000087347, Gm12265, Phf23, Nufip2, Slfn8, Mtmr4,
Tspoap1, Pctp, Cacnb1, Gm11618, Mrc2, Gm11707, ENSMUSG00000086733, Grb2, Unk, Slc16a3, Fkbp1b, Ubxn2a, Wdr35, Taf1b, Mbip, Trmt5, Fntb, Rdh11, Gm46369, Tmed10, Ifi27, Atg2b, ENSMUSG00000102765, ENSMUSG00000104593, Asb13,
Gm47507, Sfrp4, H3c6, H1f2, Pak1ip1, A730081D07Rik, Dapk1, Zfp85, Gm47467, ENSMUSG00000052293, Dnase1l3, Gm35164, Capn7, Ncoa4, Wdfy4, Psmc6, Gm49256, Fdft1, Gm17233, C6, Fyb1, ENSMUSG00000092919, Dap, 9430069I07Rik, Hsf1,
Bop1, Rpl8, Rac2, Pla2g6, Trabd, Ncaph2, Lmf2, ENSMUSG00000091050, Itga5, Mefv, Pkp2, B3gnt5, Etv5, Gm23080, Cblb, Trmt10c, Usp25, Hemk2, Tiam1, Dnajc28, Gm48978, Hlcs, Ttc3, Gm16168, Tbl3,
Zfp952, 1110038B12Rik, Gm25744, Ubr2, Cimip3, Tfeb, Kif5b, Npc1, Garem1, Gm29994, ENSMUSG00000099488, Dtwd2, Gm16283, Pcyox1l, Tmx3, ENSMUSG00000098543, Scgb1a1, ENSMUSG00000101264, ENSMUSG00000099757, Zfand5, ENSMUSG00000100075, Rpl31-ps20, ENSMUSG00000117664, Hoga1, Oga,
2310034G01Rik, Gm22271, Arl5b, Nsun6, Dnajc1, Enkur, Thnsl1, Nacc2, Ttf1, Ppp6c, Gca, Fbxo3, Tcp11l1, Fmn1, Dph6, Gm13972, Kif16bos, Chmp4b, Ahcy, Map1lc3a, Gdf5, Cse1l, Pkia, Rbis, Sirpb1b,
Gm38274, Fga, Kirrel1, Pmf1, H3c15, Gstm1, Cfi, Gm43351, Wwp1, Lurap1l, B4galt2, Gm12841, Dph2, Meaf6, Gm12932, Azin2, Gm12981, Pnrc2, Park7, Ube2j2, ENSMUSG00000107015, Nsg1, Slc34a2, ENSMUSG00000090642, Gm42727,
9130230L23Rik, Fras1, Golga3, Sh2b3, 4932422M17Rik, Hip1r, Gm42626, Mir7034, N4bp2l2, Lep, Cnot4, Ephb6, Tax1bp1, Gm43966, Gadd45a, Smyd1, Wbp1, Mbd4, Ift122, Gm44243, Gm44697, Bbc3, Bckdha, Exosc5, Kmt2b,
Mir3569, Pop4, Gm28453, Gm44816, ENSMUSG00000108950, Gm44936, Tm6sf1, Gm45014, Myo7a, Neu3, B430319F04Rik, Calca, Rexo5, Eri2, ENSMUSG00000108614, Gm10584, Tnni2, Retn, Gm44776, Gins4, ENSMUSG00000109603, Dda1, Cherp, Anapc10, Abce1,
Fhod1, Pard6a, Acd, Dus2, Ddx28, Atxn1l, Adat1, Cdyl2, Afg3l1, Birc2, Ppan, Tmed1, Eepd1, Sin3a, Mei4, ENSMUSG00000103715, Gm37545, ENSMUSG00000111258, Acy1, Sema3b, Qars1, Plcd1, Ccr2, Tlr13, ENSMUSG00000093916,
Tsc22d3, ENSMUSG00000093963, Nabp1, Akap19, Trak2, Slc23a3, Gm38130, Ralb, Lmod1, Cop1, Gm37088, Prrc2c, Fmo2, Mettl18, Firrm, Pcp4l1, Pex19, Dusp23, Mndal, Gm37463, Gpatch2, Gm26564, Nt5dc1, Gm31992, Gja1,
Gm53043, Gm56820, Cdc34, Pip5k1c, ENSMUSG00000112222, Gm30262, Lyz2, Cobl, C1d, ENSMUSG00000077621, ENSMUSG00000055010, Nudcd2, Mrpl22, Gabarap, Med11, Inca1, Smtnl2, Mettl16, Trp53i13, Luc7l3, Arhgap23, Ubtf, Tcam1, Smurf2, ENSMUSG00000099125,
Mir6932, Gm11696, Fads6, Tmem94, Mycn, Hif1a, Zc2hc1c, 1700064M15Rik, Gm48585, Otub2, Tdrd9, Ighv5-2, Ighv8-6, ENSMUSG00000106601, ENSMUSG00000091087, Nkapl, Gm47067, Lect2, Ramacl, Zfp72, Cox7c, 3830408C21Rik, ENSMUSG00000089901, ENSMUSG00000115100, Gm49150,
Atg14, ENSMUSG00000057913, Tnfrsf10b, ENSMUSG00000114446, ENSMUSG00000089733, Ttc33, ENSMUSG00000087532, Ugt3a1, Spef2, Aco2, Phf5a, Gm49502, Atxn10, Cacnb3, Mir6962, Pmm2, Tmem186, Tnfrsf17, Snap29, Pi4ka, Slc25a1, Senp2, Ccdc80, Ftdc1, Riox2,
Olig1, Dop1b, Cldn14, Zfp52, Pgp, Rhot2, Taf11, Gm49801, ENSMUSG00000066170, Rps18, Vps52, Cfb, Neu1, Lst1, H2-T13, AI661453, Sos1, ENSMUSG00000071036, Epb41l4aos, Gm23639, Lrrtm2, Snora74a, ENSMUSG00000104863, Wdr55, Cd63-ps,
Prr16, ENSMUSG00000093026, Mir378a, Gm50126, Smad4, Cd226, Gm54420, Rnaseh2c, Kat5, Fam89b, Map4k2, Gm50139, Sdhaf2, Cpsf7, Il33, Rnls, Cwf19l1, Ldb1, Dusp5, Gm50394, Taf3, ENSMUSG00000102329, Slc2a6, Miga2, ENSMUSG00000085224,
Ptges2, Slc2a8, Cntrl, Arhgap15, Traf6, Ccdc34, Plcb2, Shf, Galk2, Mertk, ENSMUSG00000109877, Blcap, Rnf114, Snai1, Ythdf1, ENSMUSG00000088004, Ca3, Mtfr1, Tbl1xr1, Rab33b, Gm36985, Bche, Lmna, Zfp687, ENSMUSG00000085956,
Gphr, Acp6, ENSMUSG00000105355, ENSMUSG00000088185, Gm43435, Hadh, Adh1, Ttpa, Epha7, B4galt1, ENSMUSG00000086205, Xpa, ENSMUSG00000080850, Nfib, Gm12610, Tusc1, Gm12798, Tut4, Orc1, Prpf38a, Hpdl, Tinagl1, Snora16a, Snhg12, ENSMUSG00000105911,
Ephb2, Masp2, Kif1b, Gm13645, Mrpl20, Fgl2, Slc35f6, Mir5625, Gm43660, Tnip2, 5033403H07Rik, ENSMUSG00000088949, Shroom3, ENSMUSG00000098396, Crybb3, Triap1, Gatc, Kdm2b, Chchd2, Gm43482, Sbds, Tyw1, Tbl2, Gm5050, Uspl1,
Mm2pr, Hsph1, Slc25a13, Calu, Ube2h, 1700095J07Rik, Tmem209, ENSMUSG00000107574, Gm26628, Tmsb10, Rpusd3, Il17ra, Tapbpl, Cd69, Gpr19, Pik3c2g, Caprin2, Gm21814, Gm45133, Clcn4, Mir5620, Cyp2a12, Psmc4, Timm50, Gm44710,
Sbsn, Spib, Dhdh, Fgf21, Emp3, Tmem86a, Mrgprx3-ps, Htatip2, ENSMUSG00000086628, ENSMUSG00000109021, Chaserr, Pde8a, 2610206C17Rik, Gdpd4, Gm18959, Rrm1, Olfm5, Eef2k, Gga2, Xpo6, Htra1, Gm44891, Or13s1-ps1, Star, Got1l1,
ENSMUSG00000109773, Tlr3, Gm45542, Gm20422, Ces1f, Ca7, Pkd1l3, Ddx19a, 6430548M08Rik, Mthfsd, Gm45746, Birc3, Arhgap32, Rpl26-ps6, Dnaja4, Gm49334, Ibtk, Mthfs, Dnajc13, Wdr82, Ifrd2, Ngp, Ctdspl, ENSMUSG00000088713, B630019K06Rik,
Sowahd, Gm14798, Gm29041, Aox1, Creb1, Tuba4a, Gm45908, Ackr3, Mab21l4, Pask, Ppp1r7, ENSMUSG00000100247, Chi3l1, Uck2, ENSMUSG00000102909, ENSMUSG00000088813, Desi2, Trp53bp2, ENSMUSG00000073482, ENSMUSG00000102234, Gm37542, Ipcef1, Gm25410, Adgrg6, ENSMUSG00000111888,
Gm33056, Mir7663, Slc60a2a, Cd164, Ostm1, ENSMUSG00000112766, Adamts14, Snrpd3, Gucd1, Col6a1, Slc39a3, Celf5, Txnrd1, Bltp3b, Kitl, Rassf9, Ptges3, Rps26, Mtmr3, Gm11967, Stc2, Hmmr, Trim41, 4930438A08Rik, Zfp867,
ENSMUSG00000088950, Trpv2, Slc2a4, 4930544D05Rik, Spns3, Gm11195, Atxn7l3, Kpna2, Abca6, Gprc5c, ENSMUSG00000085434, Timp2, L2hgdh, Dmac2l, ENSMUSG00000091942, Glrx5, Ighv1-62-3, Ighv1-69, ENSMUSG00000106599, Itgb8, H4c12, Btn1a1, ENSMUSG00000087173, Wrnip1, Gm47157,
Gm48707, Gm48192, Gm24716, Mir3074-1, Mir24-1, Uqcrb, Erap1, Gm47851, Rgs7bp, Gm48312, Appl1, Gm5460, Naa30, Or5au1, Traj5, Mcpt8, Adra1a, C9, Trps1, Mir1907, St3gal1, ENSMUSG00000100287, 4930483J18Rik, Ep300, ENSMUSG00000103520,
Lncppara, Hdac10, Slc38a1, Slc38a4, ENSMUSG00000089861, Ap2m1, Fam131a, Gm4521, Fam162a, Mix23, Gm22576, Gm49555, Gm49568, Gm49714, Mis18a, Runx1, Gm24794, Zfp677, Zfp229, Elob, Ccnf, Rps2, Snora78, ENSMUSG00000090101, Ube2i,
Lemd2, ENSMUSG00000097714, Gm50068, Gm50019, Abcg1, Cbs, Hnrnpm, Fkbpl, Gm20461, Ddx39b, Dreh, Myl12b, Gm49909, Mtpap, Ttc39c, Eif4ebp3, BC037039, Arap3, Gm50366, Aldh7a1, Isoc1, Adrb2, Gm9949, Oacyl, Poli,
Actn3, Otub1, Cox8a, Prune2, Carnmt1, Gm50380, Atad1, Pdlim1, Rrp12, Poll, Dpcd, Gm16299, Skida1, Prdm12, Gm13467, Upp2, Gm10801, Acoxl, Gfra4, Prn, Gm26165, Gm11688, Bcl2l1, Serinc3, 0610039K10Rik,
Adrm1, ENSMUSG00000104161, Rfxap, Gm9645, Aadac, ENSMUSG00000103502, Gm42578, ENSMUSG00000104973, S1pr1, Gm9889, A730020M07Rik, Bcar3, Adh6-ps1, Selenof, Hs2st1, Gm43573, ENSMUSG00000105698, Usp33, Rabggtb, Gm43400, Gm11903, Pigo, Atp8b5, ENSMUSG00000088892, Zfp189,
Mrpl50, Mup21, Yipf1, Rspo1, Gm32371, Cep85, Exosc10, Dnajc11, Tprg1l, Smarcd3, Gm43386, Ift172, Spon2, Nelfa, C030018K13Rik, Wdr19, Rbm47, Grk3, Pop5, ENSMUSG00000087248, Gm42852, Aass, Akr1d1, Kdm7a, Gm49041,
Mgam, Gm24355, Abcg2, Hpgds, Tacstd2, Igkv1-108, Srgap3, Gm44081, Phc1, Clec4d, Clstn3, Slc8a2, Slc1a5, Ppp1r14a, Saa1, Saa2, Gm45474, Fam169b, Or52m1, Ppfibp2, ENSMUSG00000050189, Btbd16, Slc25a22, Ins2, Zfp958,
Nsd3, Ddhd2, Dlc1, Sh3rf1, Sh2d4a, Tmem161a, Mir7240, Adgrl1, Mir7070, Or7c19, ENSMUSG00000085068, Bcar1, Slc7a5, ENSMUSG00000074052, Map10, Gm10715, Kank2, Gm1110, Sltm, Mns1, Tmod3, Gm47789, Gm48832, ENSMUSG00000102300, Gm16343,
Impdh2, ENSMUSG00000052724, 5830454E08Rik, ENSMUSG00000110730, Gm26797, Prrg1, Slc25a53, Acot9, Lypla1, Mrpl30, Cavin2, Pard3bos3, Dock10, ENSMUSG00000088371, Gli2, Gm37954, Gm25336, ENSMUSG00000102363, Gm37856, Or10aa3, Or6n1, ENSMUSG00000104520, Gm2061, Gm37650, Gm37942,
Gm21781, Adgb, Pdss2, Gm20597, Cabin1, Agpat3, ENSMUSG00000111897, Gna11, Eid3, ENSMUSG00000112479, Gm16271, Slc25a3, Mir1931, ENSMUSG00000086499, Tcn2, ENSMUSG00000086725, Gm38087, ENSMUSG00000086039, Mfap3, Fam114a2, Mir6921, Spag5, Nfe2l1, Fbxl20, Grn,
ENSMUSG00000086162, Slc39a11, Cd300ld, Sec14l1, Wdr45b, Gm47799, F730043M19Rik, ENSMUSG00000113209, Klhdc1, Klhdc2, 4930404H11Rik, Hspa2, 4930426I24Rik, Atp6v1d, Eif2s1, Cox16, Sipa1l1, Serpina3k, Gm34667, Gm48632, Pacs2, ENSMUSG00000076688, Ighv1-53, ENSMUSG00000093765, Yae1d1,
ENSMUSG00000082558, Fam50b, Eci2, Rpp40, Gm48746, Ly86, Riok1, Cage1, Edn1, Thoc3, Ddx46, Gm17039, Gm28044, Zfp953, Zfp874b, Glrx, Gm41030, Zswim8, Gm23502, ENSMUSG00000114349, Arhgef3, Timm23, Ap1g2, Fzd3, Kctd9,
Lpar6, Elf1, Gm48996, Ropn1l, Gm49208, Rrm2b, Tonsl, Eif3d, Tst, Gm49544, Brd1, Cpne8, Ano6, ENSMUSG00000097643, Senp1, ENSMUSG00000097150, Trap1, Gm24201, C730014E05Rik, Fam43a, Stfa3, Mx1, Gm6712, Ppp2r1a, Srrm2,
Prss27, Igfals, Mapk8ip3, Telo2, Snrpc, Glo1, Zfp870, Zfp101, H2-K1, Gm17080, Klc4, Gnmt, Sema6b, Prkce, Zfp438, Slc12a2, Chsy3, Tcof1, Gm6978, Gm23301, Gm26202, Pstpip2, Map3k11, Pcnx3, Ms4a3,
Gm22272, Gm50308, Sema4g, Gm50306, Habp2, Adamts13, Olfm1, Setx, ENSMUSG00000084143, ENSMUSG00000086939, Stom, 1700057H21Rik, Rif1, Gm13551, Ambra1, Creb3l1, Alkbh3os1, A930018P22Rik, Arhgap11a, Fam98b, Gm25857, Gm28042, ENSMUSG00000087458, Jmjd7, Ttl,
Mrps26, 4930473A02Rik, Prnp, Pcsk2, Pcsk2os1, Ovol2, Ralgapa2, Hck, Lpin3, Wfdc2, Pck1, Pag1, Sirpb1c, Gm30667, Ndufb5, Mrpl47, Afg2a, Nudt6, 6430590A07Rik, Trim59, Tmem131l, S100a2, Ecm1, Ptbp2, ENSMUSG00000086679,
Gm42629, Adh4, Clca4b, ENSMUSG00000105619, ENSMUSG00000065463, Gm24494, Lrriq3, Fpgt, Lrrc7, Sdr16c6, Ca8, Coro2a, Pakap, Gm57839, ENSMUSG00000082768, Foxd2, Foxd2os, Zswim5, Ago3, Srrm1, Tardbp, ENSMUSG00000114430, Cad, Gm43628, Tec,
ENSMUSG00000052154, Gm43368, Gm42518, Gm35315, Gltp, Gm42917, ENSMUSG00000089889, Copg2, ENSMUSG00000085321, Akr1b7, Mtpn, Braf, Rarres2, Chmp3, ENSMUSG00000107406, Spr-ps1, Arl6ip5, Gm44079, ENSMUSG00000108096, Grcc10, Rnu7, Tpi1, Klra17, Ipo8, 2610017A05Rik,
Nop53, ENSMUSG00000093249, Napa, Ptgir, Ccdc8, Gm44970, Fbxo17, Spint2, Emc10, Garin5a, Gm15545, Prmt1, Gm45619, Hsd17b14, Saa4, ENSMUSG00000087298, Lins1, Arhgef17, Trim66, Ipo7, Btbd10, Itpripl2, Gm23168, Gm17136, Cln3,
Apobr, Tmem219, Setd1a, Rgs10, Snora52, Tssc4, Fcer2a, Dkk4, Ikbkb, 5430421F17Rik, Ash2l, Hook3, ENSMUSG00000085445, Gm30931, Abhd8, Il27ra, Mir27a, Mir24-2, Mir23a, Gm26532, Mir3074-2, Trmt1, Cpne2, Ccdc102a, ENSMUSG00000110661,
Ces2g, Slc9a5, Atp6v0d1, ENSMUSG00000104168, Ctcf, Il34, Dynlrb2, Gm15684, Piezo1, Galnt2, Pgbd5, Bkgd, Zfp26, Gm47873, Rab3d, Or8g37, Sc5d, Ttc36, Sidt2, Gm47528, Nnmt, Tmprss5, Rcn2, BC050972, Bnip2,
Mindy2, Col6a6, Qrich1, Pfkfb4, Gm38004, Lrrfip2, Fbxl2, Gm23889, D730003K21Rik, Sec22c, Gm47136, Gm14549, Upf3b, Pfkfb1, Gm37702, Mitd1, Ercc5, Wdr75, Osgepl1, Gm18800, Mrpl44, Gm37914, Gm15375, Gm20528, ENSMUSG00000101662,
Asb1, Gm8080, Clasp1, Plekha6, Gm37669, Klhl20, Pigc, Gm38304, Rxrg, Vsig8, Crp, Parp1, 1700112H15Rik, Ints7, Dtl, ENSMUSG00000110938, Tspyl1, Gm48671, Mcm9, Pbld1, Jmjd1c, A930033H14Rik, Bicc1, Pttg1ip, Aire,
Syde1, Gm47667, Mirlet7i, Etaa1, ENSMUSG00000086468, Ppp4r3b, Chac2, Bod1, Timd2, Irgm1, G3bp1, Galnt10, Tnfsf13os, Pfn1, Scimp, Ggt6, Mybbp1a, Vps53, ENSMUSG00000099291, ENSMUSG00000104856, Dynll2, Gm11522, Smarce1, Etv4, Dusp3,
Cfap97d1, ENSMUSG00000081360, Cdc42ep4, Nt5c, Gm11729, Lgals3bp, ENSMUSG00000085548, Gcgr, Npb, ENSMUSG00000053613, Notum, Lpin1, Cpsf3, Gm25821, Rrm2, ENSMUSG00000113669, Gm19056, Gm18622, Prorp, Rpl21-ps3, Gm47819, Angel1, Gm47439, Ttc7b, Gm36756,
Serpina6, Papola, Ighv8-9, Ighv1-67, Gm48374, Chrm3, A530046M15Rik, Tubb2a, Pxdc1, Gm15908, Gm26395, Nrn1, ENSMUSG00000100932, Fbp1, Zfp87, Gm26965, Homer1, Gm807, Rad17, ENSMUSG00000078941, Ppwd1, Cenpk, ENSMUSG00000114307, Gm38397, Anxa7,
Dusp13b, Gm49616, Gm28651, Gm49030, Gm49034, Prxl2a, Gm49189, ENSMUSG00000115571, Tlr11, ENSMUSG00000100162, Gm16573, ENSMUSG00000094250, Neil2, Gm48433, Gm49293, Cpb2, Dach1, Tbc1d4, 4930449E01Rik, Ccn3, Deptor, Fbxl6, Slc52a2, Rbx1, Gm19267,
ENSMUSG00000118516, Spmip11, Drc2, Gm49449, Cox14, Pcbp2, Hmox2, Bfar, Pphln1-ps1, Hrg, Cpn2, Gm49647, Golgb1, Gm49599, Cd80, Trat1, Tfg, Gm49228, ENSMUSG00000098604, Scaf4, Mpc1, ENSMUSG00000116940, Haghl, Capn15, Axin1,
Gm50007, Gm49803, U2af1, Akap8l, Hsd17b8, Csnk2b, Gpank1, Mir8094, H2-M3, Runx2, Gm25201, E330032C10Rik, Cebpzos, Lrpprc, Rbbp8, Pmaip1, Epg5, Gm50416, Pcx, Ms4a4a, Mrpl16, Jak2, Stambpl1, Cyp2c67, Cyp2c37,
Mms19, Pprc1, Cfap58, Mir5623, Grk5, Mir297a-3, Mir297a-4, Mir466l, Mir669i, ENSMUSG00000080686, Gm37139, Fubp3, Hspa5, Gm13556, ENSMUSG00000108210, Acvr1, Btbd18, Fibin, Or4k51, Spred1, B2m, Nphp1, Plcb4, Mkks, Slx4ip,
Gm56450, 1700030C14Rik, Tgif2, 5730471H19Rik, Gm16751, Zswim1, Pcif1, Gm37647, Fabp4, Gm37979, Hps3, Pik3ca, Nhlrc3, Proser1, Dclk1, Tm4sf4, Vmn2r3, Gm3513, ENSMUSG00000102191, Pygo2, Otud7b, Hsd3b1, Gm12499, 6330410L21Rik, Eif4e,
Mir1956, Pkn2, Gm43646, ENSMUSG00000105811, ENSMUSG00000084408, Ccnc, ENSMUSG00000096974, Msantd3, Snx30, Cer1, Jun, Zyg11b, Akr1a1, Mutyh, Toe1, Urod, Ptprf, Akirin1, Zscan20, Zfp362, Syf2, Tas1r2, Zfp933, ENSMUSG00000104891, Rsbn1l,
Atg9b, Cdk5, Paxip1, Selenoi, AI839979, ENSMUSG00000081618, Rbpj, Arap2, ENSMUSG00000107362, Albfm1, Antxr2, Hspb8, Gm43361, Slc12a9, Zkscan1, Zdhhc4, Gm42504, ENSMUSG00000104895, Gm8458, D5Ertd605e, C1galt1, Fezf1, Gm5302, Creb3l2, 8030453O22Rik,
Trbv5, Casp2, ENSMUSG00000108117, Pcyox1, Gm44236, ENSMUSG00000088699, Tmem40, H1f8, Gm44014, Foxm1, Gm30784, 5330439B14Rik, Zscan18, Obox4-ps1, Zfp541, Ggn, Gm44992, Ldha, Gm38584, Gm44974, Gm44993, Gm44860, Ccdc89, Gm15416, Slco2b1,
ENSMUSG00000053360, Chrdl2, Or52n20, ENSMUSG00000081911, Gvin1, ENSMUSG00000049740, Gm45355, Zfp747l1, Stx4a, Gm44850, Gm9358, Tollip, Map2k7, Gm45592, Plekha2, ENSMUSG00000110148, Kcnu1, Hgsnat, Cdkn2aip, ENSMUSG00000110624, ENSMUSG00000110157, Lpar2, Myo9b, Haus8, ENSMUSG00000110429,
Gypa, Inpp4b, Ces2e, Fanca, Ntpcr, Gm47318, Cwc15, Shfl, Dnmt1, Rgl3, Kcnj1, Ets1, Or10s1, Arhgef12, Gm10686, Mir7085, Foxb1, Gm47233, ENSMUSG00000098294, Gm23609, ENSMUSG00000111335, Slco2a1, Twf2, Hyal1, Gm36251,
Dync1li1, Usp27x, Gm14379, Gm14524, Xpnpep2, Firre, Pdk3, Gprasp1, Cspp1, Gm37412, Mettl21c, Gm15838, Hspd1, Hspe1, Clk1, Stradb, Rpl18-ps1, Eef1b2, Ndufs1, Bard1, Gm29186, ENSMUSG00000100444, Arpc2, Gm47969, Ugt1a5,
Dusp28, Farp2, Tnfrsf11a, Epb41l5, Cfap221, Gpr39, Pm20d1, Trmt1l, Gm38009, Gas5, Ifi203, Spata17, Akap12, ENSMUSG00000101621, ENSMUSG00000092051, Gm48386, H60b, Tspyl4, ENSMUSG00000085799, Ccdc162, Gm35028, Prep, Gm49339, Lilrb4b, Sar1a,
ENSMUSG00000112581, 1700113B09Rik, C730027H18Rik, ENSMUSG00000112021, Prss57, Palm, Atp5f1d, Gm4799, Gm48761, Gm29674, Gm12087, Gm12092, Rack1, Slc22a5, H2bc27, 2310033P09Rik, ENSMUSG00000072898, ENSMUSG00000072847, Myh4, ENSMUSG00000085348, Plscr3, Ankfy1, Tlcd2, Lyrm9, Pex12,
Dusp14, ENSMUSG00000098943, ENSMUSG00000105025, Cdk5rap3, D030028A08Rik, Fbxo47, Gm11630, Atp6v0a1, Dcakd, Pitpnc1, Gm15642, Sox9, Slc16a5, Mrpl38, ENSMUSG00000088119, Cbx4, ENSMUSG00000113283, Slc26a4, Nubpl, Six1, Dcaf5, Gm56487, Yy1, Gm34220, Gm48405,
Rcor1, Gm15995, ENSMUSG00000094694, Ighv8-4, ENSMUSG00000105123, Cdca7l, Macc1, Pfkp, Tmem14c, Omd, Gm48550, Rab24, Rpl13-ps2, Zfp457, Msh3, Dhfr, Pofut4, Nt5dc2, Tmem273, Cgrrf1, ENSMUSG00000061510, Ktn1, Dhrs2, ENSMUSG00000114621, Rb1,
Sugt1, Gm33121, Hspd1-ps5, ENSMUSG00000087221, Nup155, Gm38341, ENSMUSG00000068964, Rida, Pop1, Cox6c, Gm24833, Gm35019, ENSMUSG00000084562, ENSMUSG00000060530, Sla, Rbfox2, Cbx7, Tob2, Gm49419, Cyp2d38-ps, Endou, Pfkm, Hapstr1, Gm20615, BC106179,
ENSMUSG00000116570, Pak2, Zfp148, 1700007L15Rik, Ccdc14, Slc49a4, Cd86, Eaf2, Gm49600, ENSMUSG00000097896, Gm49604, Gm22808, Gm49625, ENSMUSG00000085337, Prdm9, Stub1, Atp6v0e, Tcp11, Gm50238, Tmem217b, Tbc1d22b, Tmem217, Gm28052, Gm15318, Ubash3a,
Pdxk-ps, Lsm2, ENSMUSG00000073415, Abcf1, 4930542M03Rik, Bicral, Plin3, Slc25a23, Ddx11, Heatr5b, ENSMUSG00000088453, Gm30794, Mib1, Gm50069, Aqp4, Stard4, Dmxl1, Lox, Fech, Zbtb7c, Gm37206, Sart1, ENSMUSG00000117959, Snx32, Frmd8,
Zfta, ENSMUSG00000118270, Marchf5, Gm47938, Gm50337, Sfxn3, Borcs7, Cnnm2, Mxi1, ENSMUSG00000086430, Camk1d, Ralgps1, Fbxw2, Zeb2os, Gm13470, ENSMUSG00000054181, Pla2r1, Gm13943, Knstrn, ENSMUSG00000087151, Lzts3, Gm11743, Gzf1, Cstdc2, Trpc4ap,
Wfdc12, Gm11460, Lrrcc1, Gm29135, ENSMUSG00000103284, Gm43098, Dhx36, Gm34240, ENSMUSG00000103718, Atp8b2, Vps72, Gja5, Ttf2, Igsf3, Bcl2l15, Gm43542, Dnttip2, Gbp5, ENSMUSG00000106515, Gm11809, Bach2, Bach2os, Nr4a3, Gm12436, Caap1,
Gm12861, Snora73a, Snhg3, Gpatch3, ENSMUSG00000105864, A630072M18Rik, Nop14, Grk4, Gm40318, Wfs1, Wdr1, ENSMUSG00000029089, Ccdc149, ENSMUSG00000106978, Gm43415, Clock, Cracd, Ugt2b5, Cxcl2, Tmem175, Gak, Idua, Pole, Pxmp2, Ficd,
Gm17122, Gm13823, Gm43813, Sfswap, ENSMUSG00000104873, Mir3965, Cyp3a13, Gm43397, Cyp3a25, Gm26738, Rbm28, ENSMUSG00000060411, Gm23010, Or9a7, Tas2r138, Gm25283, ENSMUSG00000094557, Osbpl3, Mturn, Gm28402, ENSMUSG00000108344, Gm15864, ENSMUSG00000085782, Atp6v1b1, Nat8f1,
Cfap100, Gm18485, Slc6a12, Lair1, Zfp667, Kat6b-ps2, Sult2a4, Ceacam1, Cyp2a5, Dyrk1b, Samd4b, ENSMUSG00000097509, Gm18905, Prr12, Nosip, LOC102637012, Gm44937, Tmem126a, Rps15a, Syt17, Sh2b1, Prr14, Mki67, Mir3105, Tpcn2,
Xab2, Pet100, Fbxo25, ENSMUSG00000095766, Slc20a2, Fkbp8, Zfp882, Gm45823, Ces1b, Ces2c, ENSMUSG00000110479, Ces4a, Slc12a4, Cyb5b, Cog4, Sf3b3, Ddx19b, A330074K22Rik, Gm26537, Itgb1, Gm47334, Mre11a, Qtrt1, Gm16853, Atm,
Scamp5, Uaca, Gm48855, Gm16218, Gm10642, Gm27152, ENSMUSG00000111580, Gm46138, Il20rb, Gm37553, ENSMUSG00000084539, ENSMUSG00000100346, Zmynd10, ENSMUSG00000102324, Uba7, Nicn1, Scap, Slc22a13b, Gm34425, Gm47122, Ppp2r3d, Il13ra1, Hprt1, Mir2137, Bcap31,
Abcd1, Gm14846, Gab3, Eda2r, Gjb1, Cited1, Gm14858, P2ry10, 4930513O06Rik, Serpina7, Gm37988, Gm37409, Tmem14a, Rims1, Gm3052, Mir6349, Snord89, Nck2, Mettl21e, Stk17b, ENSMUSG00000102642, Snora41, Gm26457, ENSMUSG00000098850, ENSMUSG00000105060,
Gmppa, ENSMUSG00000099364, Eif4e2, Ugt1a9, Gm17090, Twist2, Gm24553, Tmcc2, ENSMUSG00000103152, Cfhr2, BC034090, 4930523C07Rik, Zbtb37, Tomm40l, Slamf6, Rgs7, Psen2, Gm31728, Gm38293, 4930405J17Rik, 4930455C13Rik, ENSMUSG00000097739, Nodal, Gm26479, Cabcoco1,
Mrln, Tfam, Sf3a2, Plekhj1, Eef2, Fzr1, Glt8d2, ENSMUSG00000111478, Cfap54, Ptprr, Frs2, Gm11963, Snrnp25, Faxdc2, Tvp23b, Fxr2, Ctdnep1, Elp5, ENSMUSG00000105100, Pitpna, Gm12341, ENSMUSG00000081000, Nf1, Rab11fip4os1, Tubd1,
Hlf, B230206L02Rik, Ramp2, Dnmt3aos, Dnmt3a, Apob, ENSMUSG00000113792, Snx6, Rpl18a-ps1, Vcpkmt, Gm6316, Gpr135, Pcnx1, Dcaf4, ENSMUSG00000113776, ENSMUSG00000064412, Gm48771, Serpina1b, Mir3071, Mir136, Cdc42bpb, ENSMUSG00000113231, Ighv14-2, Ighv1-42, ENSMUSG00000095519,
Ighv8-13, ENSMUSG00000113259, Akr1c20, Edaradd, H4c11, Mir1983, Gm48356, Gm11369, Fam8a1, Grk6, ENSMUSG00000114633, Gm47585, Zfp459, Gm48566, ENSMUSG00000098836, ENSMUSG00000099323, Anxa11, ENSMUSG00000088682, Sfmbt1, Arhgap22, Mat1a, Wdhd1, Socs4, Ttc5, Gm8894,
Mphosph8, Btf3-ps18, Gm49298, Stc1, ENSMUSG00000114833, Lgi3, Vwa8, Mtrf1, 4930432J09Rik, ENSMUSG00000115652, Fbxo4, Dnajc21, Brix1, Rad1, ENSMUSG00000115151, Rpl30, ENSMUSG00000115685, Ankrd46, Efr3a, Enthd1, Gm49476, Zfp174, Zfp597, ENSMUSG00000085048, Mir484,
Cep20, Mzt2, Gm49776, Arvcf, A930003A15Rik, ENSMUSG00000099233, Gm49598, Gm49607, Ncbp2, Ncbp2as2, Hcls1, Gm37458, Erg, Rsph3b, Gm49719, Zfp983, ENSMUSG00000117070, Ift140, Cramp1, 1700022N22Rik, Cyp4f14, Zfp414, ENSMUSG00000092602, Prrc2a, Rpp21,
ENSMUSG00000084572, ENSMUSG00000106418, Gm18738, Slc3a1, Gm30117, Hars1, Hars2, Pcdhb17, Naa12, Txnl4a, Lrp5, Ap5b1, Ltbp3, ENSMUSG00000087830, Fads1, AW112010, ENSMUSG00000118047, Abhd17b, Gm50173, Exosc1, Xpnpep1, Vim, ENSMUSG00000085463, Traf1, ENSMUSG00000082114,
Neb, Cacnb4, Zfp804a, Zdhhc5, Or8u8, Mir670, Pax6, Ehd4, Haus2, Lrrc57, Il1a, Pced1a, Flrt3, Foxa2, Cst7, ENSMUSG00000093306, Dynlrb1, Cnbd2, Scand1, Gm37790, Gm23925, Gm5150, Fgf2, Rsrc1, Lxn,
Fgb, Gm38313, Cct3, Tsacc, Smg5, Ubqln4, Ltap1, Ubap2l, Gm53012, Dennd4b, S100a9, Selenbp2, Psmb4, Hsd3b5, Wars2, Gm43256, Gm43099, Cfap276, Slc25a24, Gm19391, Gm42593, Gm42874, Gm43429, Ppp3ca, Tspan5,
Dnase2b, Uox, Gm37482, Tmem68, Tgs1, Lyn, Chchd7, Spaar, ENSMUSG00000085876, Anp32b, Ptprd, Focad, Kank4, Dmrta2, ENSMUSG00000085256, ENSMUSG00000082592, Hivep3, Mir698, Iqcc, ENSMUSG00000064949, Gm29942, Sh3bgrl3, Htr1d, ENSMUSG00000080708, Vps13d,
Gpr157, Klhl21, Plekhn1, Ptpn12, ENSMUSG00000054116, Gckr, Fgfr3, Fbxl5, ENSMUSG00000105442, ENSMUSG00000093029, Atp8a1, Gm5108, Ugt2a3, Gm33370, Gm32921, Cdc7, Snord21, Gm22270, Cmklr1, ENSMUSG00000086849, Rasal1, Gm15749, ENSMUSG00000104719, P2rx7, ENSMUSG00000106237,
Tfr2, Pilrb1, Smurf1, Kpna7, Gm27018, ENSMUSG00000097669, Chchd3, Trbv12-1, ENSMUSG00000104254, Zfp282, Gimap6, ENSMUSG00000076530, Rmnd5a, Vax2os, ENSMUSG00000098591, ENSMUSG00000099263, ENSMUSG00000072950, 4930553P18Rik, Uroc1, Gm44123, Mkrn2, Raf1, Zfand4, Cxcl12, ENSMUSG00000107761,
Nop2, Tulp3, Gm26770, Klra5, Gm15931, ENSMUSG00000109080, Zfp582, Or6z5, Sult2a8, Sult2a7, Pglyrp1, Zfp428, Gm50480, Fbxo27, Zfp619, Klk1b7-ps, Nipa2, ENSMUSG00000087178, Pcsk6, Gm20684, Chsy1, Gm44996, Gm15635, Ctr9, Gm45615,
Rras2, ENSMUSG00000109478, Gm44663, Tufm, ENSMUSG00000108760, Fgfr2, ENSMUSG00000108858, Abraxas2, Ppp2r2d, Mapk1ip1, Rassf7, Gm7461, Gm6410, Slc10a2, Defb1, Smim19, Rnf170, Gm45692, ENSMUSG00000110015, B430010I23Rik, Psd3, Zfp963, Ssbp4, Aprt-ps, Get3,
ENSMUSG00000110524, Ces2a, Lcat, Cmc2, Cenpn, Gm45893, Spg7, Mir7080, Cog2, Fsaf1, Gnpat, Sprtn, ENSMUSG00000111771, Tirap, Gm47828, Csk, Gm48193, Slc51b, Gm19299, ENSMUSG00000087744, Col12a1, Bcl2a1d, Gm37560, ENSMUSG00000101209, ENSMUSG00000090207,
Rassf1, Gm20661, Wdr6, Mlh1, Epm2aip1, Gm47137, Stag2, Dkc1, Armcx5, ENSMUSG00000102766, Sdhaf4, ENSMUSG00000102495, Spata31e2, Rev1, ENSMUSG00000103531, Gm28319, Gm15371, Ugt1a2, Hes6, D2hgdh, Bcl2, Serpinb12, ENSMUSG00000076287, Gm4258, Mrps14,
Gm37729, Tiprl, Cdc42bpa, Gm55759, Gm37929, Slc30a1, Gm16153, ENSMUSG00000111165, Gm40604, Raet1e, Ncoa7, Sim1, ENSMUSG00000112843, Gstt3, Gm20441, ENSMUSG00000112433, Pcsk4, Reep6, Gna15, BC025920, Csl, Gm35206, Lgr5, Gm48878, Gm47726,
Rdh1, Rdh16f1, Coq10a, Zc3h10, Gm11944, Gm12036, Gm23514, Pnpt1, ENSMUSG00000087474, ENSMUSG00000045877, Zfp354a, Aff4, Slc22a21, Tnip1, Mief2, Mir5100, Slc47a1, Ncor1, Rabep1, Haspin, Phf12, Fam222b, ENSMUSG00000065676, Rpl23a, Slfn3,
ENSMUSG00000083161, Slfnlnc, Rps6kb1, Dhx40, Tac4, Osbpl7, Gm11574, Gm25106, Stat5a, Tlk2, Birc5, Laptm4a, ENSMUSG00000062352, Klf11, Gm15902, ENSMUSG00000086372, ENSMUSG00000106138, Mthfd1, Gm47525, Synj2bp, S2bpcox16, Gm17191, ENSMUSG00000091947, Ylpm1, Pomt2,
Ptpn21, ENSMUSG00000097451, Gm15996, Zfyve21, Xrcc3, Ighv14-3, ENSMUSG00000102301, ENSMUSG00000104422, ENSMUSG00000102315, ENSMUSG00000102313, ENSMUSG00000102332, ENSMUSG00000094689, ENSMUSG00000096150, ENSMUSG00000053499, Gm48444, Aoah, Trim27, ENSMUSG00000105839, H2bc11, H2ac11, ENSMUSG00000105433, ENSMUSG00000104750, Mrs2, Snrnp48, Gm26877
